Organism: Mus musculus
Source: miEAA, miRTarBase mature

microRNAs (1):
mmu-miR-880-3p

microRNA set: Pbdc1
